Organism: Homo sapiens
Source: Gene Ontology annotations
Aspect: biological process
Evidence codes: IBA biological aspect of ancestor; IDA direct assay; IEA electronic annotation; ISS sequence or structural similarity; NAS non-traceable author statement

Genes annotated directly (19):
- SLC9A3 (solute carrier family 9 member A3): involved in, IDA PMID:26358773; IBA
- SLC8A1 (solute carrier family 8 member A1): involved in, IDA PMID:1374913
- SLC5A2 (solute carrier family 5 member 2): involved in, IDA (has target start location external side of plasma membrane; has target end location cytoplasmic side of membrane; has input sodium(1+)) PMID:20980548
- SLC9A1 (solute carrier family 9 member A1): involved in, IDA PMID:24840010; IDA PMID:2536298; IBA
- HCN2 (hyperpolarization activated cyclic nucleotide gated potassium and sodium channel 2): involved in, IDA PMID:10228147; IEA
- SCNN1B (sodium channel epithelial 1 subunit beta): involved in, IDA PMID:16423824; IDA PMID:17502380; IDA PMID:32729833; IEA
- SLC6A1 (solute carrier family 6 member 1): involved in, IDA (has target start location external side of plasma membrane; has target end location cytoplasmic side of plasma membrane) PMID:10973981
- SCNN1G (sodium channel epithelial 1 subunit gamma): involved in, IDA PMID:16423824; IDA PMID:17502380; IDA PMID:32729833; IEA
- SCNN1D (sodium channel epithelial 1 subunit delta): involved in, IDA PMID:16423824; IDA PMID:19520916
- SLC12A2 (solute carrier family 12 member 2): involved in, ISS (occurs in astrocyte of the cerebral cortex; occurs in cerebral cortex; part of cellular response to potassium ion)
- SLC5A1 (solute carrier family 5 member 1): involved in, IDA (has target start location external side of plasma membrane; has target end location cytoplasmic side of membrane; has input sodium(1+)) PMID:20980548
- SLC5A6 (solute carrier family 5 member 6): involved in, IEA
- SCNN1A (sodium channel epithelial 1 subunit alpha): involved in, IDA PMID:16423824; IDA PMID:17502380; IDA PMID:32729833; IEA
- TRPM4 (transient receptor potential cation channel subfamily M member 4): involved in, IDA PMID:27207958
- HCN4 (hyperpolarization activated cyclic nucleotide gated potassium channel 4): involved in, IDA PMID:10228147; NAS PMID:20829353
- HCN1 (hyperpolarization activated cyclic nucleotide gated potassium channel 1): involved in, NAS PMID:16043489
- HCN3 (hyperpolarization activated cyclic nucleotide gated potassium channel 3): involved in, NAS PMID:16043489
- SLC34A1 (solute carrier family 34 member 1): involved in, IEA
- ASIC5 (acid sensing ion channel subunit family member 5): involved in, ISS; IEA

Genes annotated directly: involved in, IBA (8):
SLC9A9, SLC9C2, SLC9A7, SLC9A2, SLC9C1, SLC9A4, SLC9A5, SLC9A6

Complexes and other annotated entities (6):
- Amiloride-sensitive sodium channel complex, alpha-beta-gamma: involved in, IDA PMID:16423824
- Amiloride-sensitive sodium channel complex, delta-alpha-beta-gamma: involved in, IDA PMID:16423824
- Amiloride-sensitive sodium channel complex, delta-beta-gamma: involved in, IDA PMID:16423824
- HCN1 channel complex: involved in, NAS PMID:16043489
- HCN3 channel complex: involved in, NAS PMID:16043489
- HCN4 channel complex: involved in, NAS PMID:20829353

GO term: sodium ion import across plasma membrane
The directed movement of sodium ions from outside of a cell, across the plasma membrane and into the cytosol.
Identifier: GO:0098719
Synonyms: sodium import; sodium ion import into cell
Parent terms: is a sodium ion transmembrane transport; is a inorganic cation import across plasma membrane
